# alpha-tubulin acetylation

Organism: Macaca mulatta
Source: Gene Ontology annotations
Aspect: biological process
Evidence codes: ISS sequence or structural similarity

The addition of an acetyl group to the lysine 40 residue of alpha-tubulin.

Genes annotated directly (1):
- ATAT1 (alpha tubulin acetyltransferase 1): involved in, ISS

Identifier: GO:0071929
Parent terms: is a internal peptidyl-lysine acetylation
